Organism: Danio rerio
Source: Alliance of Genome Resources disease annotations
Evidence codes: IEA electronic annotation

Associated genes (1):
- gusb (glucuronidase, beta): implicated via orthology, IEA based on GUSB (Hsa), Gusb (Mmu)

Disease: mucopolysaccharidosis type VII
A mucopolysaccharidosis characterized by a deficiency of the lysosomal enzyme beta-glucuronidase resulting in the inability to degrade glucuronic acid-containing glycosaminoglycans.
Identifier: DOID:12803
Synonyms: beta-glucuronidase deficiency; deficiency of beta-glucuronidase; GUSB Deficiency; GUSB-RELATED DISORDER; MPS7; MPS VII
Parent terms: is a mucopolysaccharidosis
